Compound: OBTUSAQUINONE
Species: Homo sapiens
Database: DGIdb

Targets (6):
- ALDH1A1 (aldehyde dehydrogenase 1 family member A1): DTC
- HPGD (15-hydroxyprostaglandin dehydrogenase): DTC
- HSD17B10 (hydroxysteroid 17-beta dehydrogenase 10): DTC
- KDM4E (lysine demethylase 4E): DTC
- MAPT (microtubule associated protein tau): DTC
- VDR (vitamin D receptor): DTC
